negative regulation of mast cell differentiation
Canis lupus familiaris, Gene Ontology annotations

Any process that decreases the rate, frequency or extent of mast cell differentiation, the process in which a relatively unspecialized myeloid precursor cell acquires the specialized features of a mast cell. A mast cell is a cell that is found in almost all tissues containing numerous basophilic granules and capable of releasing large amounts of histamine and heparin upon activation.

Identifier: GO:0060377
Parent terms: is a negative regulation of myeloid leukocyte differentiation; is a regulation of mast cell differentiation
Regulates: negatively regulates mast cell differentiation
Aspect: biological process
Evidence codes: IEA electronic annotation

Genes annotated directly (1):
- ZFPM1 (zinc finger protein, FOG family member 1): involved in, IEA
